ZNF865 (zinc finger protein 865)
Homo sapiens, ChEA3 tissue library, hematopoietic

Content: genes co-expressed with the factor in samples of this tissue

Co-expressed genes (300):
ANAPC2, PRR12, DCAF15, PRRC2A, SCAF1, ATXN2L, HNRNPUL1, PPP6R1, ZNF598, INPPL1, TMEM259, CIC, GRK2, PPP1R9B, PBX2, PNPLA2, PKN1, ARHGDIA, REXO1, U2AF2, NELFB, KLF16, ERF, SF3A2, NDOR1,
TELO2, BAG6, CSNK1G2, HNRNPL, FBXL19, TSC22D4, NEURL4, MAZ, GNB2, DNM2, CLCN7, ARHGEF1, CAPN15, TRAF7, MARK2, HDAC10, ATXN7L3, CLASRP, KHSRP, SDF4, MTA1, ABHD17A, ZNF768, USF2, SBNO2,
PPP1R12C, DGKZ, HNRNPUL2-BSCL2, UBALD1, ZNF316, FBRS, SRRM2, GSK3A, NCOR2, FURIN, NACC1, MYH9, NOP53, ABHD16B, PCNX3, SUN2, AKT1, CNOT3, ACTN4, ESRRA, PTBP1, PIEZO1, ZBTB7B, RALY, SCRIB,
PFKL, SNRNP70, ARHGEF2, RAB35, GMIP, ZDHHC8, INTS1, LRCH4, FBRSL1, RAB5C, SH3BP5L, SPI1, RP11-958N24.1, LENG8, KCNAB2, RNF166, INO80E, CSK, EEF2, SBF1, LMF2, RASAL3, HSF1, TGFB1, GNB1,
TLE5, CCDC106, GRK6, KIFC2, DAZAP1, PPAN-P2RY11, ISY1-RAB43, APH1A, KDM5C, WDTC1, FMNL1, RPS2, SART1, ARHGAP45, RAVER1, MGAT4B, EFHD2, DOT1L, CLPTM1, CORO1A, ARHGAP4, MBOAT7, PLEKHM2, SENP3, GNAI2,
DDX39B, EIF4H, ARFGAP1, MBD6, GANAB, MAP7D1, LASP1, RAB40C, CEP131, SF1, ZNF787, ZNF777, KMT2D, TMEM102, MAPK8IP3, IMPDH1, FZR1, ZMIZ2, BRD2, PARP10, BTBD2, ZBTB12, YKT6, RP11-1212A22.1, ARHGAP33,
RBM42, PTPN23, NBEAL2, CICP14, FLNA, UNC13D, PGAP6, CALM3, DGCR2, GRINA, IRAK1, TBC1D9B, ZYX, CHPF2, USP19, MTA2, DNAJC5, CTC-281F24.5, DPP7, NOP9, LSM14B, ILF3, SLC2A4RG, TRIM28, PKD1P1,
LTB4R2, SH3BP1, PITPNM1, CHMP4B, SLC4A2, ATP13A1, SLC75A1, CCAR2, CENPB, UBE2M, PNPLA6, ZC3H3, NRROS, PLPPR2, DVL1, DDX54, OGFR, RP11-5A19.5, POLR2A, MAF1, ACAP3, SSBP4, PCBP1, SCYL1, MID1IP1,
LRFN4, MIB2, UPF1, CPSF1, AP3D1, ACIN1, MSN, HDGF, RAPGEF1, CAPN1, GJD3, NSMF, RHOT2, SREBF2, TRAPPC14, TNRC18, ZNF628, MAN2B1, PSMD3, RIN3, UNC93B1, ARAP1, PRPF19, MYO9B, STRN4,
EHBP1L1, G6PD, CHERP, HNRNPUL2, POM121, LAMP1, CHD3, AJM1, SYMPK, SLC38A10, FBXW5, TLN1, CYBA, ATN1, RP11-343C2.11, ACADVL, NADK, SNAPC2, RASGRP2, ATP2A3, SIPA1, NUMA1, ELK1, CORO1B, TYK2,
LEMD2, RAI1, DLG4, KLHL17, VASP, ELF4, AC093162.5, PFN1, FLII, LIMD2, SLC52A2, SEPTIN9, SUPT5H, USP20, RP3-431A14.4, NUP210, PLXND1, SSH3, RNPEPL1, APOBR, UBTF, CMIP, SREBF1, PHRF1, MIDN,
RPS2P5, PLXNB2, ARL8A, SEC61A1, MTCH1, P4HB, NPEPL1, NUCB1, STAT6, WAS, MTSS2, AMDHD2, RPS6KA4, TP53I13, TMEM129, TMEM250, SMG5, TTYH3, MAP3K11, LMNB2, TAOK2, SRRT, PRR7, PCSK4, RP4-816N1.8
